PMC3958134-tx400402j Si 004.xlsx-PS up-Unnamed 1
Homo sapiens, Enrichr library Rummagene signatures

Study: PMC3958134
Set type: gene sets mined from supplementary tables of open-access papers
Resource: https://rummagene.com/

Labelled up (185):
ACSM3, ADAMTS15, ADCYAP1, AK4, AK4P3, AKR1C1, AKR1C2, AKR1C3, AKR1C4, AMIGO2, ANGPT1, ANGPT2, ANXA2, ANXA2P2, ARHGAP18, ARID5B, ASXL3, ATRNL1, BAG2, BCHE, BCL11A, BMP5, BMPER, BNIP3, C8orf44-SGK3,
CALB1, CASP8, CD302, CD9, CDH18, CDH9, CEP126, CFAP95, CHL1, CHST15, CLDN11, CNRIP1, CNTN1, COL1A2, COL5A2, CPNE4, CTHRC1, CXCL12, CYP1B1, DACT1, DCAF4, DCAF4L1, DCAF4L2, DCC, DEPDC7,
DNER, DOCK9, DPP10, EDN1, EDNRA, EDNRB, EMP1, EPB41L3, ERBB3, ESRRG, ETS1, EYA4, FABP3, FABP7, FAM110C, FAM13C, FAM162B, FAM89A, FLT1, FOXD3, GABRB2, GABRB3, GAD1, GALNT3, GAP43,
GJA3, GNG11, GPM6A, GPR160, GREM1, GRHL3, HAPLN1, HAS2, HLA-DQB1, HLA-DQB2, IGFBP7, ITGA8, ITGA9, KANK4, KCTD12, KITLG, L1TD1, LAMA4, LDB2, LHFPL6, LINGO2, LPAR6, LRRC4C, LRRN3, MACC1,
MBNL3, MCC, MEF2C, MGARP, MNDA, MSX1, MSX2, MYF5, NANOG, NANOGP1, NANOGP8, NANS, NAV3, NEFL, NEFM, NMNAT2, NOG, NPTX2, NPY, NQO1, NQO2, OLFM3, ONECUT2, PAQR5, PAX3,
PAX7, PCDH10, PDK1, PHLDA2, PIPOX, PLA2G2A, PLA2G4A, PLAU, PLOD2, POLR3G, PPARGC1A, PPIC, PRKCB, PYHIN1, RAB3C, RADX, RBMS3, RFTN2, RHOB, RIMBP2, RND3, S100A11, SCGB3A2, SCN4B, SELENOP,
SEMA3C, SERPINB9, SFMBT2, SGK3, SLC39A8, SLC7A11, SLC8A1, SLCO4C1, SLIT1, SLIT2, SLITRK6, SNAI2, SNAP25, SOX9, SPAG6, SPINK2, ST8SIA3, STC1, STMN2, SULT1C2, SYNPR, SYTL4, TAC1, TFAP2A, TFAP2B,
TFAP2C, TFPI, THRB, TNIK, TPD52L1, TRNP1, TRPS1, TTC29, UGT8, USP28
